# glutamate-cysteine ligase complex

Organism: Homo sapiens
Source: miEAA, miRPathDB GO Cellular component mature

microRNAs (1):
hsa-miR-433-5p
